Organism: Homo sapiens
Source: Harmonizome dataset GO Molecular Function Annotations 2023
Set type: molecular function
Association: gene-molecular function associations from curated gene annotations
Measurement: association by literature curation

Genes (94):
ACTN2, ADAP2, ALOX15, AMER1, AMER2, AMER3, ANXA2, ANXA2P2, ANXA8, ATP13A2, AVIL, CAPG, CGAS, CLVS1, CLVS2, COMMD1, DEFB4A, EXOC7, FCHO2, FLII, FRMPD4, FZD7, GBF1, GRAMD2A, GSDMA,
GSDMB, GSDMC, GSDMD, GSDME, GSN, HIP1, HIP1R, JPH2, KCNH1, KCNJ1, KCNJ2, KCNQ1, KIF16B, KRIT1, LAPTM4B, LDLRAP1, MAPKAP1, MAPT, MARK1, MYO1B, MYO1G, OBSCN, OSBPL2, PARD3, PFN1,
PFN2, PHLDA3, PICALM, PIRT, PLA2G4E, PLCB1, PLCD1, PLCZ1, PLEKHA4, PLEKHA5, RAB35, RAG2, RLBP1, RPH3A, SCIN, SDCBP, SDCBP2, SESTD1, SH3PXD2B, SLC9A1, SNAP91, SNX14, SNX18, SNX20, SNX21,
SNX3, SVIL, SYT7, SYTL2, TIRAP, TPCN2, TTPA, TTPAL, TULP1, TULP3, TWF1, TWF2, VIL1, VILL, WASHC2C, WDR45, WDR45B, WIPI1, WIPI2

Gene list: phosphatidylinositol bisphosphate binding
Interacting selectively and non-covalently with phosphatidylinositol bisphosphate. (Gene Ontology, GO_1902936)
Link: http://amigo.geneontology.org/amigo/term/GO:1902936
